RNF213 (Homo sapiens): relations recorded in MSigDB transcription factor motif sets

RNF213 has its expression controlled by LEF1; MYOD1; MYOG; NF1; NR1H3; PAX5; POU1F1; REPIN1; STAT3; TCF12; TCF3; TFAP4.